Organism: Homo sapiens
Source: DisGeNET, all sources
Class: Disease or Syndrome

Score 0.3 or more (7):
HAMP CP SLC40A1 BMP6 FTH1 CYBRD1 TF

Score 0.1 to 0.3 (13):
- IREB2 (iron responsive element binding protein 2)
- ATP2A2 (ATPase sarcoplasmic/endoplasmic reticulum Ca2+ transporting 2)
- ENTPD1 (ectonucleoside triphosphate diphosphohydrolase 1)
- GGT1 (gamma-glutamyltransferase 1)
- MAPT (microtubule associated protein tau)
- DMRT1 (doublesex and mab-3 related transcription factor 1)
- FXN (frataxin)
- HFE (homeostatic iron regulator)
- SLC11A2 (solute carrier family 11 member 2)
- TFR2 (transferrin receptor 2)
- TFRC (transferrin receptor)
- CHMP2B (charged multivesicular body protein 2B)
- HJV (hemojuvelin BMP co-receptor)

Score below 0.1, mostly text-mined (221):
ALAS2, TMPRSS6, EPO, ERFE, IL6, ROS1, UROD, EPAS1, FTL, NFE2L2, ADIPOQ, HEPH, ABCB7, APP, B2M, CAT, CRP, GABPA, HLA-A, HMOX1, HP, PGF, SNCA, STAT3, GDF15,
FBXL5, CDAN1, PARP1, APOE, CASP3, RUNX2, COL11A2, GPX4, GSTM1, HBB, HIF1A, ICAM1, LCN2, PIK3CA, PIK3CB, PIK3CD, PIK3CG, MAPK8, CCL2, SHBG, SLC11A1, TGFB1, TNF, TP53, NCOA4,
GNPAT, PIEZO1, DNM1L, SF3B1, MIR122, RN7SL263P, ACO1, ACVR1, AGT, AGTR1, AHR, AKT1, ALOX5, ALPP, APC, APOC3, AQP4, ATHS, BAX, BCL2, BCL2L1, BCS1L, BDNF, BGLAP, BMPR1A,
CASR, CBS, CD38, CD59, CD68, CHIT1, CREB1, CRK, CRMP1, MAPK14, CTNNB1, CYBB, DDIT3, DECR1, DES, DGUOK, NQO1, EPHB2, F3, FANCC, FDXR, FOXO3, MTOR, G6PD, GPI,
GPER1, GPT, GSTM2, HBA1, HBA2, HTT, HLA-B, HPX, CXCL8, IL10, CXCL10, IRS1, LEP, LRPAP1, SMAD4, SMAD6, SMAD7, SMAD9, MPO, MT-CO2, MUC3A, MUC7, MYD88, NEO1, NGF,
NMBR, NPPB, PAEP, SERPINA1, PIGA, PRB1, PREP, MAPK1, REN, RPE, SERPINB3, SCT, CCL4, CCL18, SLPI, SOD2, SPP1, SPRR2A, STAT5A, STAT5B, SYP, ADAM17, TBXAS1, CRIPTO3, PRDX2,
TERF2, TIMP3, TLR2, TLR4, USF2, UTRN, VEGFA, TRPV1, AIMP2, DENR, TP63, SOCS1, EIF3A, APLN, PER2, PCSK7, GRAP2, TBPL1, CCL4L2, CASP8AP2, ABCB6, GDF11, SEC23B, AHSA1, CCL27,
WDR45, CUL9, SIRT1, ISCU, SLC39A14, DAPK2, DIANPH, PRDX5, RNF19A, ATRNL1, POLDIP2, PTPN22, SLC17A5, HAVCR1, PDLIM3, HPGDS, NOX4, TRNT1, GLRX5, SLC25A37, PRRX2, UGT1A1, SLC25A38, NAT10, STAB2,
SUCNR1, BDH2, MFF, MCOLN1, NOD2, PINK1, HHIPL2, ASRGL1, SESN2, REPS1, GGTLC1, FTMT, SFXN1, SPNS2, SLCO6A1, GSTK1, CCL4L1, MIR374A, BOLA2, MIR455, LOC102724197

Disease: Iron Overload
UMLS: C0282193
